# Intestinal stem cell, Colon epithelium

Organism: Mus musculus
Source: CellMarker 2.0
Tissue: Colon epithelium
Condition: normal

Marker genes (1):
- Dclk1 (doublecortin-like kinase 1): experiment (PMID 23387204)

Cell Ontology: CL:0000034
Papers: [Investigation of doublecortin and calcium/calmodulin-dependent protein kinase-like-1-expressing cells in the mouse colon with acute and chronic mucosal injury]. Sichuan da xue xue bao. Yi xue ban = Journal of Sichuan University. Medical 2013 (PMID 23387204)
